glycosaminoglycan biosynthetic process (GO:0006024)
Caenorhabditis elegans, WormEnrichr library GO Biological Process 2018

Set type: genes annotated to a Gene Ontology biological process

Genes (13):
- chst-1 (Carbohydrate sulfotransferase chst-1)
- glct-1 (Galactosylgalactosylxylosylprotein 3-beta-glucuronosyltransferase)
- glct-2 (Galactosylgalactosylxylosylprotein 3-beta-glucuronosyltransferase)
- glct-3 (Galactosylgalactosylxylosylprotein 3-beta-glucuronosyltransferase)
- glct-4 (Galactosylgalactosylxylosylprotein 3-beta-glucuronosyltransferase)
- glct-5 (Galactosylgalactosylxylosylprotein 3-beta-glucuronosyltransferase)
- glct-6 (Galactosylgalactosylxylosylprotein 3-beta-glucuronosyltransferase)
- sqv-2 (Beta-1,3-galactosyltransferase sqv-2)
- sqv-3 (Xylosylprotein 4-beta-galactosyltransferase)
- sqv-4 (UDP-glucose 6-dehydrogenase)
- sqv-6 (Xylosyltransferase sqv-6;protein xylosyltransferase)
- sqv-7 (UDP-sugar transporter sqv-7)
- sqv-8 (Galactosylgalactosylxylosylprotein 3-beta-glucuronosyltransferase sqv-8)
